Organism: Mus musculus
Source: Mouse Genome Informatics, Mammalian Phenotype annotations of single-gene genotypes
Further genes annotated only to more specific terms: 323

Genes whose perturbation gives this phenotype (90):
- Aak1 (AP2 associated kinase 1): Aak1<tm1b(EUCOMM)Hmgu>/Aak1<tm1b(EUCOMM)Hmgu>
- Aars2 (alanyl-tRNA synthetase 2, mitochondrial): Aars2<tm1(KOMP)Wtsi>/Aars2<+>
- Abcg8 (ATP binding cassette subfamily G member 8): Abcg8<tm1b(KOMP)Wtsi>/Abcg8<tm1b(KOMP)Wtsi>
- Adipor1 (adiponectin receptor 1): Adipor1<tm1b(EUCOMM)Hmgu>/Adipor1<tm1b(EUCOMM)Hmgu>
- Adm (adrenomedullin): Adm<tm1Unc>/Adm<tm1Unc> PMID:11149956
- Adra1b (adrenergic receptor, alpha 1b): Adra1b<tm1Cta>/Adra1b<tm1Cta> PMID:15466664
- Agtr1a (angiotensin II receptor, type 1a): Agtr1a<tm1Ecl>/Agtr1a<tm1Ecl> PMID:17607364
- Agtr2 (angiotensin II receptor, type 2): Agtr2<tm1Tin>/Y PMID:12390955
- Akap12 (A kinase anchor protein 12): Akap12<Gt(XE450)Byg>/Akap12<Gt(XE450)Byg> PMID:24058627
- Aldob (aldolase B, fructose-bisphosphate): Aldob<tm2b(EUCOMM)Wtsi>/Aldob<tm2b(EUCOMM)Wtsi>
- Aoc1 (amine oxidase, copper-containing 1): Aoc1<tm1b(EUCOMM)Hmgu>/Aoc1<tm1b(EUCOMM)Hmgu>
- Calb1 (calbindin 1): Calb1<em1(IMPC)Ccpcz>/Calb1<em1(IMPC)Ccpcz>
- Ccl2 (C-C motif chemokine ligand 2): Ccl2<tm1Rol>/Ccl2<tm1Rol> PMID:15774854
- Ccr2 (C-C motif chemokine receptor 2): Ccr2<em1(IMPC)H>/Ccr2<em1(IMPC)H>
- Cdc123 (cell division cycle 123): Cdc123<tm1b(KOMP)Wtsi>/Cdc123<+>
- cmy1: cmy1/cmy1 PMID:19387734
- cmy2: cmy2/cmy2 PMID:19387734
- Cpxm2 (carboxypeptidase X, M14 family member 2): Cpxm2<tm1Lex>/Cpxm2<tm1Lex> PMID:34916661
- Cryab (crystallin, alpha B): Cryab<em1Mtc>/Cryab<em1Mtc> PMID:37435054
- Ctnna3 (catenin alpha 3): Ctnna3<tm1.1Fvr>/Ctnna3<tm1.1Fvr> PMID:22421363
- Cxadr (coxsackie virus and adenovirus receptor): Cxadr<tm1.1Mds>/Cxadr<tm1.1Mds> PMID:16543498
- Daam1 (dishevelled associated activator of morphogenesis 1): Daam1<Gt(RRT390)Byg>/Daam1<Gt(RRT390)Byg> PMID:21177343
- Dnase1l2 (deoxyribonuclease 1-like 2): Dnase1l2<tm1.1(KOMP)Wtsi>/Dnase1l2<tm1.1(KOMP)Wtsi>
- Dsp (desmoplakin): Dsp<rul>/Dsp<rul> PMID:25659760
- Efna1 (ephrin A1): Efna1<tm1Jinc>/Efna1<tm1Jinc> PMID:20960543
- Eftud2 (elongation factor Tu GTP binding domain containing 2): Eftud2<tm1b(KOMP)Wtsi>/Eftud2<+>
- Egfr (epidermal growth factor receptor): Egfr<wa2>/Egfr<wa2> PMID:25997932
- F2r (coagulation factor II thrombin receptor): F2r<tm1Pago>/F2r<tm1Pago> PMID:17967980
- Fbxo36 (F-box protein 36): Fbxo36<tm1b(KOMP)Wtsi>/Fbxo36<tm1b(KOMP)Wtsi>
- Fgf16 (fibroblast growth factor 16): Fgf16<tm1Nit>/Y PMID:18816849
- Foxh1 (forkhead box H1): Foxh1<tm1Jlw>/Foxh1<tm1Jlw> PMID:15363409
- Gata5 (GATA binding protein 5): Gata5<tm1.2Nemr>/Gata5<tm1.2Nemr> PMID:21633169
- Gt(ROSA)26Sor (gene trap ROSA 26, Philippe Soriano): Gt(ROSA)26Sor<tm37(H1/tetO-RNAi:Tafazzin)Arte>/Gt(ROSA)26Sor<+> PMID:21068380
- Hand2 (heart and neural crest derivatives expressed 2): Hand2<tm2Eno>/Hand2<tm2Eno> PMID:19211672
- Hexim1 (hexamethylene bis-acetamide inducible 1): Hexim1<tm1Maqs>/Hexim1<tm1Maqs> PMID:15172687
- Hmcn2 (hemicentin 2): Hmcn2<tm1b(EUCOMM)Wtsi>/Hmcn2<tm1b(EUCOMM)Wtsi>
- Il17rd (interleukin 17 receptor D): Il17rd<tm1b(EUCOMM)Hmgu>/Il17rd<tm1b(EUCOMM)Hmgu>
- Il18 (interleukin 18): Il18<tm1Aki>/Il18<tm1Aki> PMID:17250807
- Ins2 (insulin II): Ins2<Akita>/? PMID:17911348
- Jarid2 (jumonji and AT-rich interaction domain containing 2): Jarid2<jumonji>/Jarid2<jumonji> PMID:10446263
- Kcnj8 (potassium inwardly-rectifying channel, subfamily J, member 8): Kcnj8<em1Nich>/Kcnj8<+> PMID:30089727
- Kcnn4 (potassium intermediate/small conductance calcium-activated channel, subfamily N, member 4): Kcnn4<tm1Rklr>/Kcnn4<tm1Rklr> PMID:16873714
- Klf3 (Kruppel-like transcription factor 3 (basic)): Klf3<m1Cmhd>/Klf3<+> PMID:23874215; Klf3<Gt(CH0516)Wtsi>/Klf3<Gt(CH0516)Wtsi> PMID:23874215
- Leprotl1 (leptin receptor overlapping transcript-like 1): Leprotl1<tm1b(EUCOMM)Hmgu>/Leprotl1<tm1b(EUCOMM)Hmgu>
- Lmna (lamin A): Lmna<tm8Lgf>/Lmna<tm8Lgf> PMID:21088111
- Lrig3 (leucine-rich repeats and immunoglobulin-like domains 3): Lrig3<tm1.1Hhed>/Lrig3<tm1.1Hhed> PMID:27009049
- Ltbp4 (latent transforming growth factor beta binding protein 4): Ltbp4<Gt(U3Cre)1Vmel>/Ltbp4<Gt(U3Cre)1Vmel> PMID:25713297; Ltbp4<Gt(E301B04)Wrst>/Ltbp4<Gt(E301B04)Wrst> PMID:25713297
- Map3k1 (mitogen-activated protein kinase kinase kinase 1): Map3k1<tm1Glj>/Map3k1<tm1Glj> PMID:12122119
- Megf8 (multiple EGF-like-domains 8): Megf8<hlb611>/Megf8<hlb611> PMID:18043505
- Mir208a (microRNA 208a): Mir208a<tm1.1Eno>/Mir208a<tm1.1Eno> PMID:17379774
- Mir350 (microRNA 350): Mir350<tm1Wtsi>/Mir350<tm1Wtsi>
- Mpl (Mpl proto-oncogene, thrombopoietin receptor): Mpl<em1(IMPC)Ccpcz>/Mpl<+>
- Mpp3 (membrane protein, palmitoylated 3 (MAGUK p55 subfamily member 3)): Mpp3<tm1b(EUCOMM)Wtsi>/Mpp3<tm1b(EUCOMM)Wtsi>
- mt-Co1 (cytochrome c oxidase I, mitochondrial): mt-Co1<m1Jiha> PMID:18276892
- Mybpc3 (myosin binding protein C, cardiac): Mybpc3<tm1Jse>/Mybpc3<tm1Jse> PMID:10545522; Mybpc3<tm1.1Jse>/Mybpc3<tm1.1Jse> PMID:10545522; Mybpc3<tm2.1Lcrr>/Mybpc3<tm2.1Lcrr> PMID:19590044
- Myh6 (myosin, heavy polypeptide 6, cardiac muscle, alpha): Myh6<tm1Jse>/Myh6<+> PMID:16332958
- Mylk3 (myosin light chain kinase 3): Mylk3<tm1Jtst>/Mylk3<tm1Jtst> PMID:20943660; Mylk3<tm1.1Hkas>/Mylk3<tm1.1Hkas> PMID:23095280
- Mypn (myopalladin): Mypn<tm1.1Epu>/Mypn<+> PMID:25541130
- Ngf (nerve growth factor): Ngf<tm1.1Blhe>/Ngf<+> PMID:23091165
- Nos3 (nitric oxide synthase 3, endothelial cell): Nos3<tm1Plh>/Nos3<tm1Plh> PMID:11907582
- Opa3 (optic atrophy 3): Opa3<m1Votr>/Opa3<m1Votr> PMID:18222992
- Pdgfrb (platelet derived growth factor receptor, beta polypeptide): Pdgfrb<tm1Sor>/Pdgfrb<tm5Sor> PMID:11239463
- Phf8 (PHD finger protein 8): Phf8<tm1dIcs>/Phf8<tm1dIcs>
- Pierce1 (piercer of microtubule wall 1): Pierce1<Gt(OST3440)Lex>/Pierce1<Gt(OST3440)Lex> PMID:27305836
- Pla2g4a (phospholipase A2, group IVA (cytosolic, calcium-dependent)): Pla2g4a<tm1Jvb>/Pla2g4a<tm1Jvb> PMID:12808451
- Ppp3cb (protein phosphatase 3, catalytic subunit, beta isoform): Ppp3cb<em1(IMPC)Ccpcz>/Ppp3cb<em1(IMPC)Ccpcz>
- Prdm4 (PR domain containing 4): Prdm4<tm1b(EUCOMM)Hmgu>/Prdm4<tm1b(EUCOMM)Hmgu>
- Prdm8 (PR domain containing 8): Prdm8<em1(IMPC)Wtsi>/Prdm8<em1(IMPC)Wtsi>
- Raf1 (Raf1 proto-oncogene, serine/threonine kinase): Raf1<tm1.1Bgn>/Raf1<+> PMID:22826437; Raf1<tm2.1Ara>/Raf1<tm2.1Ara> PMID:22826437
- Rbm20 (RNA binding motif protein 20): Rbm20<tm1Hgra>/Rbm20<tm1Hgra> PMID:24599837; Rbm20<tm1Hgra>/Rbm20<+> PMID:24599837
- Rxfp3 (relaxin family peptide receptor 3): Rxfp3<em1(IMPC)Bay>/Rxfp3<em1(IMPC)Bay>
- Ryr2 (ryanodine receptor 2, cardiac): Ryr2<tm2.1Msnr>/Ryr2<tm2.1Msnr> PMID:23666671; Ryr2<tm2.1Wex>/Ryr2<tm2.1Wex> PMID:21098440
- Shc1 (src homology 2 domain-containing transforming protein C1): Shc1<tm1Paw>/Shc1<tm1Paw> PMID:10809671
- Slc39a4 (solute carrier family 39 (zinc transporter), member 4): Slc39a4<tm1Gka>/Slc39a4<+> PMID:17483098
- Slc39a8 (solute carrier family 39 (metal ion transporter), member 8): Slc39a8<tm1.2Mrl>/Slc39a8<tm1.2Mrl> PMID:29337306
- Sod2 (superoxide dismutase 2, mitochondrial): Sod2<tm1(tetO-Sod2)Evbo>/Sod2<+> PMID:19293248
- Sos1 (SOS Ras/Rac guanine nucleotide exchange factor 1): Sos1<tm1.2Rak>/Sos1<+> PMID:21041952
- Srsf5 (serine and arginine-rich splicing factor 5): Srsf5<em1Nju>/Srsf5<em1Nju> PMID:34622152
- Tbx5 (T-box 5): Tbx5<tm1Jse>/Tbx5<tm1Jse> PMID:16870172
- Thra (thyroid hormone receptor alpha): Thra<tm1b(EUCOMM)Wtsi>/Thra<+>
- Timp3 (tissue inhibitor of metalloproteinase 3): Timp3<tm1Rkho>/Timp3<tm1Rkho> PMID:16037568
- Tnnt2 (troponin T2, cardiac): Tnnt2<tm2Mmto>/Tnnt2<tm2Mmto> PMID:17556660; Tnnt2<tm2Mmto>/Tnnt2<+> PMID:17556660
- Trim54 (tripartite motif-containing 54): Trim54<tm1Eno>/Trim54<tm1Eno> PMID:17360532
- Ttn (titin): Ttn<tm1Brge>/Ttn<+> PMID:19406126; Ttn<tm1.1Hgra>/Ttn<tm1.1Hgra> PMID:23709671; Ttn<tm2.1Hgra>/Ttn<tm2.1Hgra> PMID:25246556
- Txnip (thioredoxin interacting protein): Txnip<tm1.1Rlee>/Txnip<tm1.1Rlee> PMID:17916779
- Ube3c (ubiquitin protein ligase E3C): Ube3c<tm1b(EUCOMM)Hmgu>/Ube3c<tm1b(EUCOMM)Hmgu>
- Xirp2 (xin actin-binding repeat containing 2): Xirp2<tm1Jl>/Xirp2<tm1Jl> PMID:20360251
- Xrcc5 (X-ray repair complementing 5): Xrcc5<em1(IMPC)Ccpcz>/Xrcc5<em1(IMPC)Ccpcz>
- Ywhae (tyrosine 3-monooxygenase/tryptophan 5-monooxygenase activation protein, epsilon polypeptide): Ywhae<tm1Awb>/Ywhae<+> PMID:23071090
- Zscan10 (zinc finger and SCAN domain containing 10): Zscan10<Gt(285B6)1.1Cmhd>/Zscan10<Gt(285B6)1.1Cmhd> PMID:25111779

Phenotype: abnormal heart left ventricle morphology
any structural anomaly of the left lower chamber of the heart
Identifier: MP:0003921
Synonyms: abnormal left ventricle morphology; abnormal LV; LV abnormality
Parent terms: is a abnormal heart ventricle morphology
Child terms with annotated genes: dilated heart left ventricle (103); abnormal heart left ventricle outflow tract morphology (81); abnormal heart left ventricle size (213); thin left ventricle myocardium compact layer (4); abnormal heart left ventricle wall morphology (131)
